Organism: Homo sapiens
Source: Enrichr library GO Biological Process 2026
Set type: genes annotated to a Gene Ontology biological process
Resource: http://www.geneontology.org/

Genes (9):
KLHL41 MYOCD MEF2C NR1D2 DDX17 GPC1 DDX5 UQCC2 BMAL1

Gene set: Regulation of Skeletal Muscle Cell Differentiation (GO:2001014)
